# MSL complex (GO:0072487)

Organism: Homo sapiens
Source: miEAA, GO Annotations indirect mature

microRNAs (89):
hsa-miR-484 hsa-miR-6788-5p hsa-miR-885-5p hsa-miR-7106-5p hsa-miR-196a-5p hsa-miR-6838-5p hsa-miR-3689c hsa-miR-4478 hsa-miR-6785-5p hsa-miR-8485 hsa-miR-421 hsa-miR-1233-3p hsa-miR-569 hsa-miR-1827 hsa-miR-940 hsa-miR-4728-5p hsa-miR-30d-5p hsa-miR-18a-5p hsa-miR-4686 hsa-miR-296-3p hsa-miR-10b-5p hsa-miR-6893-5p hsa-miR-16-5p hsa-miR-153-5p hsa-miR-30a-5p
hsa-miR-218-5p hsa-miR-92a-3p hsa-miR-15b-5p hsa-miR-483-3p hsa-miR-30b-3p hsa-miR-539-5p hsa-miR-15a-5p hsa-miR-148a-3p hsa-miR-4323 hsa-miR-665 hsa-miR-887-5p hsa-miR-5694 hsa-miR-449b-3p hsa-miR-497-5p hsa-miR-6807-5p hsa-miR-1273h-5p hsa-miR-1250-3p hsa-miR-10a-5p hsa-miR-192-3p hsa-miR-6808-5p hsa-miR-6779-5p hsa-miR-149-3p hsa-miR-664b-3p hsa-miR-4768-3p hsa-miR-3689a-3p
hsa-miR-6086 hsa-miR-6792-3p hsa-miR-3689b-3p hsa-miR-33a-3p hsa-miR-6883-5p hsa-miR-377-5p hsa-miR-6780a-5p hsa-miR-195-5p hsa-miR-7160-5p hsa-miR-4722-5p hsa-miR-26a-5p hsa-miR-485-5p hsa-miR-579-3p hsa-miR-655-5p hsa-miR-135b-3p hsa-miR-136-5p hsa-miR-3943 hsa-miR-2278 hsa-let-7f-5p hsa-miR-4649-3p hsa-miR-578 hsa-miR-4691-5p hsa-miR-30c-2-3p hsa-miR-3929 hsa-miR-6884-5p
hsa-miR-103b hsa-miR-451b hsa-miR-30c-1-3p hsa-miR-1225-3p hsa-miR-4772-3p hsa-miR-424-5p hsa-miR-2276-3p hsa-miR-186-5p hsa-miR-6853-3p hsa-miR-4428 hsa-miR-185-5p hsa-miR-409-3p hsa-miR-5696 hsa-miR-6799-5p
